GABARAP
Homo sapiens, miEAA, NPInter mature

microRNAs (20):
hsa-miR-185-3p, hsa-miR-3153, hsa-miR-1243, hsa-miR-4306, hsa-miR-105-3p, hsa-miR-761, hsa-miR-572, hsa-miR-4267, hsa-miR-2115-3p, hsa-miR-486-3p, hsa-miR-3173-3p, hsa-miR-485-3p, hsa-miR-765, hsa-miR-214-3p, hsa-miR-3183, hsa-miR-34b-3p, hsa-miR-1266-5p, hsa-miR-888-3p, hsa-miR-489-3p, hsa-miR-4271
